GO term: autophagosome
Species: Aspergillus nidulans FGSC A4
Database: Gene Ontology annotations
Description: A double-membrane-bounded compartment that engulfs endogenous cellular material as well as invading microorganisms to target them to the lytic vacuole/lysosome for degradation as part of macroautophagy.
Identifier: GO:0005776
Synonyms: autophagic vacuole
Parent terms: is a vacuole
Child terms with annotated genes: autophagosome membrane (4); autophagosome lumen (1)
Aspect: cellular component
Evidence codes: IBA biological aspect of ancestor

Genes annotated directly: is active in, IBA (5):
ANIA_10407, atg1, atg13, atg5, atg9

Further genes annotated to more specific terms (4):
- ANIA_08488 (palmitoyltransferase YKT6)
- atg12
- atg8
- uapA
